Organism: Schizosaccharomyces pombe
Source: Gene Ontology annotations
Aspect: molecular function
Evidence codes: IEA electronic annotation; ISS sequence or structural similarity

Genes annotated directly (4):
- hom6 (homoserine dehydrogenase): enables, ISS
- hst2 (histone deacetylase, Sirtuin family, NAD-dependent Hst2): enables, IEA
- hst4 (histone deacetylase, Sirtuin family, NAD-dependent Hst4): enables, IEA
- sir2 (histone deacetylase, Sirtuin family, NAD-dependent Sir2): enables, IEA

GO term: NAD+ binding
Binding to the oxidized form, NAD, of nicotinamide adenine dinucleotide, a coenzyme involved in many redox and biosynthetic reactions.
Identifier: GO:0070403
Synonyms: NAD (oxidized) binding; oxidized NAD binding; oxidized nicotinamide adenine dinucleotide binding
Parent terms: is a anion binding; is a NAD binding
